# ZNF461

Organism: Homo sapiens
Source: miEAA, NPInter mature

microRNAs (3):
- hsa-miR-187-3p
- hsa-miR-330-3p
- hsa-miR-670-5p
